Organism: Mus musculus
Source: Gene Ontology annotations
Aspect: biological process
Evidence codes: IBA biological aspect of ancestor; IDA direct assay; IEA electronic annotation; IMP mutant phenotype; ISO sequence orthology; ISS sequence or structural similarity

Genes annotated directly (12):
- Slc13a3 (solute carrier family 13 (sodium-dependent dicarboxylate transporter), member 3): involved in, ISO
- Lrrc8b (leucine rich repeat containing 8 family, member B): involved in, IBA
- Slc7a13 (solute carrier family 7, (cationic amino acid transporter, y+ system) member 13): involved in, IDA PMID:26739563
- Lrrc8c (leucine rich repeat containing 8 family, member C): involved in, IBA; ISO; IEA
- Slc25a13 (solute carrier family 25 (mitochondrial carrier, adenine nucleotide translocator), member 13): acts upstream of or within, IMP PMID:14701727 | involved in, IBA; IEA; ISO
- Lrrc8e (leucine rich repeat containing 8 family, member E): involved in, ISS; IBA; IEA; ISO
- Slc25a12 (solute carrier family 25 (mitochondrial carrier, Aralar), member 12): involved in, ISS; IBA; IEA; ISO
- Slc3a1 (solute carrier family 3, member 1): involved in, IDA PMID:26739563
- Lrrc8a (leucine rich repeat containing 8A VRAC subunit A): involved in, IBA; ISO; IEA
- Slc25a22 (solute carrier family 25 (mitochondrial carrier, glutamate), member 22): involved in, IBA
- Lrrc8d (leucine rich repeat containing 8D): involved in, ISS; IBA; ISO; IEA
- Slc25a18 (solute carrier family 25 (mitochondrial carrier), member 18): involved in, IBA

Further genes annotated to more specific terms (10):
Gfap Ntsr1 Prkcd Slc1a1 Slc1a2 Slc1a3 Slc1a4 Slc1a5 Slc1a6 Ucp2

GO term: aspartate transmembrane transport
The process in which aspartate is transported across a lipid bilayer, from one side of a membrane to the other.
Identifier: GO:0015810
Parent terms: is a amino acid transmembrane transport; is a C4-dicarboxylate transport; is a acidic amino acid transport; is a nitrogen compound transport; is a carboxylic acid transmembrane transport
Child terms with annotated genes: D-aspartate transmembrane transport (6); L-aspartate transmembrane transport (12)
